Organism: Caenorhabditis elegans
Source: WormEnrichr library GO Cellular Component GeneRIF Predicted zscore
Set type: genes predicted for the term from their co-expression with genes already linked to it

Genes (200):
aakg-4, aat-5, abts-3, ace-2, acs-17, adah-1, aex-3, aexr-3, atgp-1, atln-2, bam-2, bar-1, bug-1, C14A4.12, C26D10.6, C32F10.4, C34F6.10, C44H9.5, cab-1, camt-1, cca-1, cccp-1, cdka-1, ceh-18, cest-26,
ckr-2, clip-1, clp-4, cpna-5, crim-1, daf-5, dgk-5, DH11.5, dlk-1, dmsr-1, dmsr-8, dop-2, dop-5, dyc-1, egl-10, egl-15, egl-19, egl-44, egl-8, exc-5, exc-7, exp-2, F07H5.4, F07H5.5, F10E7.9,
F20D6.8, F21D12.3, F28C1.3, F32B5.6, F32B5.7, F35B12.10, F37A8.5, F46G10.2, F47B8.2, F54D1.6, fbxa-24, fbxl-1, flp-18, flp-3, frm-3, frm-7, gar-2, gbb-1, gid-2, gpa-7, gpcp-1, H10E21.5, hda-4, hif-1, hir-1,
hlh-11, hlh-30, ida-1, igeg-1, ilcr-1, inx-1, ipla-7, jnk-1, jph-1, jun-1, K02A6.3, K03A11.5, K05F1.6, kcc-2, kin-1, kin-2, kin-29, klc-2, lev-10, lgc-39, lgc-50, lim-9, lin-14, lpr-2, M02E1.1,
M03C11.1, marc-5, mef-2, mfsd-6, mgl-2, mig-39, mlk-1, mpz-1, mrp-1, ncr-1, ncs-2, ncx-2, ncx-4, nep-11, nep-21, nep-26, nfki-1, nhr-1, nhr-120, nhr-126, nhr-14, nhr-3, nhr-40, nhr-45, nhr-6,
nhr-88, nlg-1, nlp-14, nlp-8, npr-28, nrx-1, nssp-70, olrn-1, pde-1, pde-4, pdfr-1, pef-1, pho-4, pitp-1, plc-1, ppm-2, ptl-1, ptp-1, qui-1, R05G6.10, rbf-1, rgs-6, rhgf-1, rpy-1, rskn-2,
saeg-1, seb-3, sek-1, sem-4, sipa-1, slo-2, sma-9, snt-4, soc-2, sod-4, spv-1, srr-4, syx-2, T01E8.1, T07F12.4, T12A7.2, T13H5.1, T19D12.2, T19D12.6, T23F2.2, tax-6, tmc-1, tom-1, tpa-1, tpra-1,
tps-1, trk-1, twk-7, ubc-8, unc-1, unc-10, unc-103, unc-104, unc-13, unc-14, unc-18, unc-2, unc-36, unc-43, unc-64, unc-7, unc-79, unc-80, unc-9, unk-1, vhp-1, xbx-5, Y15E3A.4, ZC190.4, ZC443.3

Gene set: multivesicular body (GO:0005771)
